# deaminase activity

Organism: Dictyostelium discoideum
Source: Gene Ontology annotations
Aspect: molecular function
Evidence codes: IBA biological aspect of ancestor; IEA electronic annotation

Catalysis of the removal of an amino group from a substrate, producing a substituted or nonsubstituted ammonia (NH4+/NH2R).

Genes annotated directly (6):
- ada (adenosine deaminase): enables, IEA
- amdA (AMP deaminase): enables, IEA
- DDB_G0275081 (hypothetical protein): enables, IBA
- DDB_G0275179 (adenosine deaminase-related growth factor): enables, IEA
- DDB_G0277761 (hypothetical protein): enables, IBA
- DDB_G0285467 (metal-dependent hydrolase family protein): enables, IBA; IEA

Further genes annotated to more specific terms (14):
- cda (cytidine deaminase)
- DDB_G0268194 (dCTP deaminase)
- DDB_G0271914 (CMP/dCMP deaminase, zinc-binding domain-containing protein)
- DDB_G0272030 (hypothetical protein)
- DDB_G0272442 (hypothetical protein)
- DDB_G0278943 (adenosine deaminase acting on tRNA 1)
- DDB_G0282171 (hypothetical protein)
- DDB_G0286161 (hypothetical protein)
- DDB_G0288019 (CMP/dCMP deaminase, zinc-binding domain-containing protein)
- DDB_G0288099 (adenosine deaminase, tRNA-specific)
- DDB_G0293580 (dCTP deaminase)
- gnpda1 (glucosamine-6-phosphate deaminase)
- guaD (guanine deaminase)
- nagB1 (PIG-L family protein)

Identifier: GO:0019239
Parent terms: is a hydrolase activity, acting on carbon-nitrogen (but not peptide) bonds
Child terms with annotated genes: adenine deaminase activity (1); adenosine deaminase activity (10); cytidine deaminase activity (1); glucosamine-6-phosphate deaminase activity (2); dCTP deaminase activity (2); guanine deaminase activity (1); adenosine-phosphate deaminase activity (1)
